GO term: damaged DNA binding
Species: Candidozyma auris
Database: Gene Ontology annotations
Description: Binding to damaged DNA.
Identifier: GO:0003684
Parent terms: is a DNA binding
Child terms with annotated genes: alkylated DNA binding (1); single-strand break-containing DNA binding (1)
Aspect: molecular function
Evidence codes: IEA electronic annotation

Genes annotated directly: enables, IEA (17):
- B9J08_001236
- B9J08_002752
- B9J08_002875
- B9J08_003457
- B9J08_004568
- B9J08_005256
- B9J08_005496
- CJI97_001397
- CJI97_001498
- CJI97_002456
- CJI97_002932
- CJI97_003531
- CJI97_004596
- CJI97_004884
- CJI97_005001
- CJI97_005338
- CJI97_005578

Further genes annotated to more specific terms (1):
- B9J08_002647
